Organism: Homo sapiens
Source: Probes & Drugs

Targets (11):
- HDAC9 (histone deacetylase 9): biochemical pActivity 7.0
- HDAC8 (histone deacetylase 8): biochemical pActivity 7.0
- HDAC11 (histone deacetylase 11): biochemical pActivity 7.0
- HDAC4 (histone deacetylase 4): biochemical pActivity 7.0
- HDAC7 (histone deacetylase 7): biochemical pActivity 7.0
- HDAC3 (histone deacetylase 3): biochemical pActivity 7.0
- HDAC10 (histone deacetylase 10): biochemical pActivity 7.0
- HDAC2 (histone deacetylase 2): biochemical pActivity 7.0
- HDAC5 (histone deacetylase 5): biochemical pActivity 7.0
- HDAC1 (histone deacetylase 1): biochemical pActivity 7.0
- HDAC6 (histone deacetylase 6): biochemical pActivity 7.0

Compound: PD175025
